# juvenile glaucoma

Organism: Mus musculus
Source: Rat Genome Database disease ontology annotations
Evidence codes: IAGP association of genotype and phenotype; ISO sequence orthology

A primary open angle glaucoma early age of onset, rapidly progressive with more severely elevated and fluctuating intraocular pressures.

Genes annotated directly (10):
- Cyp1b1 (cytochrome P450, family 1, subfamily b, polypeptide 1): ISO from ClinVar PMID:17164573
- Frem2 (Fras1 related extracellular matrix protein 2): ISO from ClinVar PMID:25741868
- Nf1 (neurofibromin 1): ISO from ClinVar PMID:25741868
- Kcnq2 (potassium voltage-gated channel, subfamily Q, member 2): ISO from ClinVar PMID:25741868
- Pax6 (paired box 6): IAGP from MouseDO
- Vldlr (very low density lipoprotein receptor): ISO from ClinVar PMID:25741868
- Foxc1 (forkhead box C1): ISO from ClinVar PMID:32832252
- Ifih1 (interferon induced with helicase C domain 1): ISO from ClinVar PMID:25620204
- Efemp1 (epidermal growth factor-containing fibulin-like extracellular matrix protein 1): ISO from ClinVar PMID:28492532
- Myoc (myocilin): ISO from CTD; ISO from OMIM; ISO from ClinVar PMID:10330365; 10 more | susceptibility, ISO PMID:17893664

Identifier: DOID:1068
Synonyms: Glaucoma 1, Open Angle, A; glaucoma of childhood; GLC1A; MYOC-RELATED CONDITION
Parent terms: is a autosomal dominant disease; is a primary open angle glaucoma
